# BLOC-2 complex binding

Organism: Homo sapiens
Source: Gene Ontology annotations
Aspect: molecular function
Evidence codes: IPI physical interaction

Binding to a BLOC-2 complex, a protein complex required for the biogenesis of specialized organelles of the endosomal-lysosomal system, such as melanosomes and platelet dense granules.

Genes annotated directly (2):
- RAB32 (RAB32, member RAS oncogene family): enables, IPI with HPS6 (occurs in membrane) PMID:22511774
- RAB38 (RAB38, member RAS oncogene family): enables, IPI with HPS6 (occurs in membrane) PMID:22511774

Identifier: GO:0036461
Parent terms: is a protein-containing complex binding
